TG(20:5(5Z,8Z,11Z,14Z,17Z)/18:4(6Z,9Z,12Z,15Z)/o-18:0)
Homo sapiens, Harmonizome dataset HMDB Metabolites of Enzymes

Link: http://www.hmdb.ca/metabolites/HMDB55784
Set type: metabolite
Association: protein-metabolite associations by manual literature curation
Measurement: association by literature curation

Genes (34):
APOA1, APOA4, APOA5, APOB, APOC3, APOE, CD36, CEL, CES1, CETP, CPT1A, CPT1B, CPT2, DGAT1, DGAT2, LIPA, LIPC, LIPE, LIPF, LIPG, LPL, MGLL, MOGAT1, MOGAT2, MOGAT3,
MTTP, P4HB, PLB1, PNLIP, PNLIPRP1, PNLIPRP2, PNPLA3, PNPLA4, SLC27A1
